Organism: Homo sapiens
Source: Harmonizome dataset COSMIC Cell Line Gene Mutation Profiles
Set type: cell line
Association: gene-cell line associations by mutation of gene in cell line
Measurement: gene mutation by data aggregation

Genes (225):
ABCA13, ACSBG2, ACVR1, ADAM7, ADAMTS7, ADCY6, ADGRA1, ADGRE2, ALK, ANO7, ANXA2, APBB1, APOB, ARFRP1, ARHGEF16, ATG2B, ATP11C, ATP13A2, ATXN7, BCO2, BNC2, BSN, BTAF1, C4A, C4B,
C7, CACNA1B, CASP8AP2, CCZ1, CD160, CD163, CDC23, CDK13, CELF2, CELSR2, CKM, CLSTN2, CMYA5, COL14A1, COL20A1, COL6A1, COL6A2, CPVL, CT47B1, DCAF12L2, DCAF4, DHX36, DMAP1, DNAH10, DNHD1,
DRC2, DSPP, ECSIT, EFCAB7, EGLN2, EHMT1, EIF3B, EML4, ENPEP, EPN1, EPPIN, EVI5, EXD3, FAM47E, FBLN2, FCGBP, FKBP4, FKBP7, FLT3, FOLH1, FOXK2, FRG2C, FTO, GALK2, GLRB,
GNA12, GOLGA8IP, GPRC6A, GRIK2, GRIN3B, GRK5, HCAR2, HDAC2, HIP1R, HLA-A, HNRNPR, HNRNPUL1, HOOK1, HOXB1, HS6ST1, IDE, IFFO2, INSL6, IRS2, IZUMO3, JMJD1C, KCNH1, KCNMA1, KCNMB2, KDM4A,
KHDC1, KHDC1L, KIAA1671, KLHL36, KLHL4, KPTN, LAMA5, LAPTM4B, LIN7A, LINS1, LRWD1, LYST, MAPK8IP3, MBD1, MC4R, MECOM, METAP1D, MITD1, MST1R, MTF2, MTFR1, MUC12, MUC4, MYO10, MYO3B,
MYO7A, MYO9B, NAGK, NARS2, NBN, NCAN, NCOR2, NEK4, NEURL4, NIBAN3, NOD2, NOL7, NPFFR2, NRDC, NRSN2, NSD3, NUP88, OBSCN, OR10K2, OR2A14, OR2L2, OR2T8, OTOP2, P2RY1, PARVG,
PASK, PAX9, PCSK9, PDIA2, PDPR, PDZD2, PEAK1, PHKA2, PIK3CD, PLEKHH1, PM20D2, POLQ, POT1, PPL, PPP1R16A, PRKCH, PRPF18, PSMD1, PTPRT, PTPRZ1, RAB3GAP2, RABL6, RALB, RBM15, RGS1,
RMDN3, RO60, RORB, RPAP1, RPL7A, RRP12, RSPRY1, RTF2, RYR1, RYR2, RYR3, SACK1C, SCN10A, SECISBP2, SERPINB5, SGCD, SH3RF2, SIGLEC10, SIGLEC12, SIN3A, SLC16A13, SMARCE1, SNAP91, SOX8, SPATA17,
SPINK5, SREK1, TAF3, TBCCD1, TCTN2, TEP1, TIMM44, TM7SF2, TRDMT1, TRHDE, TSPAN14, TSPOAP1, TSPYL4, TTC3, TTPA, UBA7, USP6NL, VIRMA, VPS13D, WDPCP, WFDC6, ZNF521, ZNF649, ZNF747, ZSWIM3

Gene list: MV-4-11
Human acute myelocytic leukemia cell line. (BRENDA Tissue and Enzyme Source Ontology, BTO_0004479)
